Organism: Mus musculus (genes given as human orthologs)
Source: ChEA3, ENCODE ChIP-seq library
Content: genes bound by the factor in one ENCODE ChIP-seq experiment

Putative targets (999):
KDM4B, H2AC15, RPUSD4, NEURL2, GTF2A1, SERGEF, PLEC, VPS8, SBNO1, CALR, DNAJB11, EEF1A2, TXN2, IP6K1, MYH7, SDAD1, SMNDC1, UBAP2L, NPM2, MRPL41, TMEM192, OSBPL8, DNAJC8, SLC39A3, NRROS,
CD79B, RRN3, ZRANB2, UBN1, SAMM50, PTPN23, NEU1, CLN3, ESPN, GTF2F1, YOD1, SCAPER, MYO9A, FAM174B, PCDHA9, RRS1, UBE2Q1, PTDSS1, EN1, IZUMO1, KCTD12, IL3RA, HMOX1, PLA2G6, PMF1,
GOLGA2, TBCEL, GPR25, USP38, SELENOS, SPHK1, HMGCL, DGKH, GLIPR2, H2AZ1, CLPSL2, PEX1, ATP6V1H, STRN3, PRLHR, PDE1B, MBD3L2, SOCS2, MAG, WDR19, NOS3, SNORD37, TMEM52, ADHFE1, WFDC8,
PRPF3, SUMF1, ATP6V1A, HERPUD2, GSTM4, FAM53A, IVNS1ABP, NOVA2, SIK3, CAMK2A, ZNF292, SPIB, DEPDC1, PTBP1, JMY, IQCF5, LAPTM4A, EGR2, ATXN3, EIF2S1, SLC30A5, LEFTY1, SFTPD, PPAT, FGF23,
H2BC11, NEAT1, MRPL23, TMEM126B, LYPD5, MUC5AC, RNASEH2C, NUDT9, SLC7A4, SLC33A1, TPP2, FGD4, APEX1, ETHE1, TRMT6, DHRS4, NSMF, OGFOD2, FFAR3, IL33, ACAP2, STX4, C2CD4C, MTTP, UROS,
ZFP62, UQCC5, SLC25A46, UBXN7, TMEM247, GIT2, CSTF2T, MCM8, GRIFIN, KANSL1L, ADRM1, GPN3, SLC16A1, CLCN2, TNIP1, RAB32, SLC22A8, TWIST2, ACVR2B, LIME1, NDUFB5, PCDHB12, POP1, TRIM47, MIR22HG,
ZDHHC3, BABAM2, TARS1, AP1M2, GRID1, WDR81, STXBP2, OSGEP, GGA2, HSPA1B, SLC6A12, TEN1, LMNB1, H2AC11, FEV, NME1, TTC21A, COQ3, RRAGC, PRCP, UBE2G1, THAP11, THAP1, IMMT, FAM187B,
CD3E, PGAP4, SIRT6, PYCR3, DEDD2, HCRTR1, CIAO1, MESP1, CDC14A, PIAS4, EXOSC1, NPTN, BRSK1, ABCF1, TNRC6C, TDG, NPAS1, ZC3H4, ATP6V1D, TUBB2A, FZD5, PITRM1, MYO1H, CLDN4, ATF7IP,
GUK1, SLC45A1, LRRC8A, FAT1, HTR3B, TRMT61A, TAF6L, SFI1, SNX8, TSLIG1, HTRA1, BLVRB, TRIM52, THRAP3, RBBP6, TAF12, HSPA1L, CETN3, FLII, DYNC2LI1, POLD1, AHCYL2, LIF, ATIC, SCAMP3,
MSTO1, KRTAP3-2, BRD2, WBP2, TFAP2A, H4C9, MIR184, SWI5, RBBP8NL, ESPL1, TNIK, KRTAP4-4, COMTD1, CC2D1B, LSM4, CLDN11, PTF1A, DNASE1L2, AASDHPPT, PCDHGB2, PPP2R5C, SLC4A3, ABCA2, PDCD6IP, IQSEC3,
EIF5B, IRS2, NUP50, TSEN15, KCNAB2, TOGARAM1, ALPI, SNRPA, ARHGEF15, HNRNPM, CREBRF, NR4A3, TMOD3, SERINC4, NEFM, LRRC4B, AP2M1, SLC25A21, GLYR1, SIRAL1, ODF2, SLC43A1, EXOC6B, DYRK1B, ZDHHC4,
MPP4, NOL6, KAT7, RMND1, CRYGD, BPIFA3, ARPC5, PNPO, PHYHIP, PIP5K1A, SPTBN4, SLC22A14, TPP1, TBC1D13, MCOLN1, RYK, WDR77, FSIP1, FAT4, DVL2, TREX1, LAMTOR1, CHI3L1, VCP, FADD,
MTDH, PCDHB16, YTHDF1, NANOG, GATA5, MRO, DBX1, CDK4, XRRA1, HCAR1, SNORD35A, GCKR, SLC35H1, CAPN7, LAMP1, NRXN3, U2AF2, RPAP3, NEK2, B3GAT1, GNAS-AS1, NPTX1, TMEM131, NECAB3, CLCNKA,
ERRFI1, CIDEC, PPP1R14B, TRAPPC8, CERS6, NANP, HSPB6, HDGF, IPO9, NEUROG2, SPHKAP, RMI1, POLR2H, SMC1B, DDX19B, ABCC8, CDK14, WIF1, PTEN, RABEP1, ALDH9A1, ABCG2, CFDP1, PGK1, TXNDC12,
FAABTP, DOCK6, PCDH8, MARCHF8, PANK3, GPATCH3, SLC5A6, IMPACT, CD6, DHX37, NAAA, ARL9, RFESD, URGCP, COPS7A, ODAD3, CRLF2, TMEM63A, CNPPD1, CHPT1, PCDHGB1, MMP27, COLGALT2, CRTC1, ALOX5AP,
SLC26A2, IQCF3, ASIC4, SFTPC, ACSL3, BOK, CPEB4, MIR149, ITIH1, SDF4, MKNK2, GID4, GIMAP5, RAB11FIP1, ENPEP, WARS2, TMEM80, RGS20, ZMYM6, SLC1A7, CYTH3, LCTL, STUB1, ATXN7L2, CCDC126,
MIR150, CD247, ZBTB38, GPR6, KCNN4, PARN, BLOC1S3, ARMC9, RAD50, CDK5R2, CRTAP, ASPDH, ZZZ3, SLC49A4, CLCN7, DBNDD1, KLHL28, PADI6, ZDHHC24, ADORA1, TMC8, NOC4L, LONP1, HPS3, DEF8,
GRN, FBXO33, SLC12A6, LGI4, TBCCD1, LRRC24, MMP20, NDUFA7, SLC25A44, COMMD4, DMPK, DNAJC13, MINDY1, RPS29, CD164, NADK, TGM3, UBE2Q2, OPLAH, VPS16, GNS, RAE1, HSPBAP1, TREML2, RELB,
RBM48, TTYH1, SP140, ITIH4, CAMSAP3, DSN1, ZFP91, STT3B, PIP4P1, BBC3, INTS6, XPOT, HS1BP3, PFDN4, SAE1, FSCN2, KCNB1, TMPPE, NMNAT3, ZBTB40, SERF2, DTNBP1, MRPS18B, TMEM185B, ZNRD2,
SNORD88C, ATP6V0D1, SLC22A13, NR1D2, DNAJB9, ARHGAP45, GATB, SNORD34, TBC1D5, C1D, PEPD, PNMA8A, SLC16A13, CDK20, CACNA1E, SLC35A5, EEF2, KAZALD1, NAGPA, MAN2C1, TMC6, TSPO2, KCNK6, GRP, FAM168B,
CASTOR1, CYP24A1, SLC26A11, ATG3, GLA, LMTK2, CDK15, H4C2, NAT14, XKR5, SYNM, UBC, WDR27, DNAJC27, TTK, STT3A, ERICH1, ST6GALNAC3, COMMD9, PYCR2, NRXN2, SMCR8, SNED1, ETNK2, TMED10,
TAFA4, NPPC, TLR6, GTF2H1, PGRMC2, SENP8, BAX, ATF1, ATP6V0E1, MTERF3, RLBP1, SLC20A1, CCDC9, DPP7, UVRAG, HYPK, PCDHB6, COQ10B, SNORD88A, CILP2, AEN, PRPF39, CCL1, SFXN1, ABO,
PELO, SLC38A7, ANKRD24, TCHP, GIGYF2, PCDHGB5, LRPPRC, KCNQ5, SLC37A4, RETN, EEF2K, GDPGP1, NDEL1, VAPA, KBTBD7, SPPL3, SEC11A, MIR1249, MINPP1, PLEKHG6, DDX51, DERL3, PDCD2L, C1QBP, BTF3L4,
TMEM127, PTMA, APH1A, SUB1, RBM15B, CEP41, TRAM2, STK4, SGSH, MED11, ILF3, MRM1, CRIP1, GBA1, ADH4, WFIKKN2, H2AC25, DBP, CX3CR1, ATP6V1C1, PTPN20, PRX, MT2A, MIR876, SPSB3,
STARD4, PLA2G12A, RHOF, BLOC1S1, MAPRE1, EML4, RALB, PTBP2, ZFAND2B, SFRP2, POLR3D, ZFYVE26, ANKRD12, WIPI1, STMN1, OPN3, ZCWPW1, MANSC4, TASP1, GNPDA1, MIR138-1, SGO1, DVL1, TACO1, AKAP11,
PARP6, FIBCD1, GPR55, HPS1, PSMB3, ADAR, RORC, REV1, LRRC45, SPCS2, TMEM151A, LGALS4, CMTM5, PRMT3, GLYCTK, SPACA4, LMOD1, BICRA, MPP7, ARHGAP35, SEC23IP, EIF4G1, RRAS, TNFRSF13C, CADM4,
PYGM, FIG4, LY6G6E, KDM6A, EIF4H, MIR375, TOM1, KAT5, TRAK1, LINGO4, BCCIP, LMTK3, ST6GALNAC1, MIEF2, LRRN4, HLCS, NAA50, DUSP6, SACK1C, BHLHE40, ATP5IF1, LTB, SPIC, MC3R, CLTC,
PSMG4, PCED1A, CIB1, MEGF8, TADA2A, UBXN4, SNORD35B, MGA, ARL2, P2RY14, RBKS, ACOX1, FOS, KLHL42, RPS11, TRIM7, ATRAID, GNG8, SCAF1, CATSPERD, ZDHHC16, TRMT10A, FAM117A, MKNK1, FBH1,
THUMPD2, UBE2B, ADRA2C, MAST1, RPUSD2, KBTBD2, HNRNPK, ARHGAP12, SNHG14, NTSR2, EIF1, LENG9, STX6, IGFBP6, LRRC39, XYLB, CAPN10, TTC9B, AP4S1, CD160, TUG1, HAMP, FAM228A, LY6G6F, CCL20,
AMDHD2, RTL6, TRIM14, UGGT2, CRYGC, SOX18, FBXL22, NAA40, ANKRD16, MFSD1, ADAM10, QTGAL, GLB1, SIX3, HS6ST1, ERP29, MCM3AP, ATPAF2, ATP6V1F, IGF2R, RNFT2, FZD7, NUP188, RAB29, GMFB,
UBXN1, CYRIB, CFAP263, ADGRF2P, PDZK1, ANLN, MESP2, PLBD2, RPP38, DDX39A, CTSD, UBALD1, BEX3, USHBP1, CECR2, ZC3H3, CAB39, GADD45G, TXNDC9, MAX, FAM227B, ASPSCR1, KLHL25, CFAP20, NRDC,
PRKAR2A, TRAPPC12, SC5D, BMP2K, DMBT1, PTGIR, RCCD1, CUTA, THOC1, ZSWIM4, GHSR, ARMCX1, ELMO3, H4C14, MIR337, NME6, CLPP, HNRNPUL1, KLF4, RBBP4, RAD51B, OXT, COA7, RHOT2, RNASEL,
SCN1B, ASIC2, SLC38A9, BCAS3, DISC1, DOLK, GORASP1, MIR5100, SYNRG, ATP4A, GABARAP, LSR, PICALM, LAMA5, APOBR, MED28, TCF7, RPS28, MFF, BTNL2, RIPOR3, POLR3A, CHST2, ATP6V0B, TBC1D20,
TEF, PPP1R10, PLIN2, SRGAP3, PRKCSH, VAC14, TOP3A, EPHB1, SCN4A, DDX11, PHF20, UNC93B1, GTF2IRD2, RCOR1, CEACAM3, OSBPL1A, P3H1, TNPO2, PNPLA7, MIEN1, PLS1, MTHFR, SCAP, EXOSC7, RAB3IL1,
FAH, HSPA1A, MSH4, SLC71A1, SLC36A1, MXD4, LRRC58, TNFSF10, VDAC2, PCGF5, DRC4, COQ8A, CCDC91, LZTFL1, AMHR2, B3GALT6, TRIM71, ATP5PB, METTL21A, IRS1, NAPB, WDR62, RHOJ, MED13, RAB3GAP2,
SAXO4, POLD4, PPP1R27, NPHP4, AARS1, LRP3, MNMIP1, DUSP7, TEX10, RDH11, SSPN, ALDH3A2, GCAT, LACTB2, INTS5, NHLRC4, AURKA, TCP11L2, TNK2, VPS50, SPG11, GRIK5, FAM216A, KIF5A, ORAI2,
LECT2, CCNYL1, CSTF1, PON1, AMH, KBTBD3, ITGA11, HOXC11, SHMT1, TMEM116, CTSA, HAPLN4, VPS11, RIDA, BCL2, TIMM13, ADAMTS6, DEPDC1B, GRIN1, TMEM270, NUCLEOLIN, NFIX, HNRNPH2, HPS5, EIF4E,
DYRK1A, CTSB, KLHDC7B, DNAJC16, MED31, DZIP1, OTOS, SULT2A1, AP5Z1, CHAF1A, DHX35, CAMK4, GALK1, TULP2, TCEAL8, KCNN1, YBEY, ACTA1, MEPCE, ANKRD13A, GUCY1A1, CFC1, NUBP2, GALT, CRYGA,
PIBF1, TRAPPC6A, TRPM7, H2BC15, RNASEK, KRTAP9-9, CLUH, SERPIND1, PLVAP, VPS18, RAD9A, SMARCA5, HIP1, MIR26B, RIBC2, CD2BP2, GMPPA, MCRIP1, CLDND2, SPRYD4, ZBTB42, RPS6KL1, MTCH2, RETREG2, FUT9,
CHCHD3, DSCAM, EIF5A2, NEU4, PRSS44P, KIDINS220, PGAP3, QRICH2, MRPL47, NTN5, SELPLG, CLCN6, DNAJB2, VPS33A, DCTN4, MASP2, PAICS, NAPA, SYDE1, ATP5MC1, ABHD16B, PRM1, GPBAR1, GDF10

Experiment (factor, cell type, genome): GATA2 G1EER4 MM9
